# Facioscapulohumeral muscular dystrophy 1a

Organism: Homo sapiens
Source: DisGeNET, all sources
Class: Disease or Syndrome

Score 0.3 or more (2):
- DUX4 (double homeobox 4)
- FRG1 (FSHD region gene 1)

Score below 0.1, mostly text-mined (5):
SMCHD1, FAT1, FSHMD1A, SMARCA5, TUBB7P

UMLS: C1834673
